male behavior variant
Caenorhabditis elegans, WormBase phenotype annotations

Animals exhibit variations in male-specific behaviors compared to control.

Identifier: WBPhenotype:0000888
Parent terms: is a sexually dimorphic behavior variant
Child terms with annotated genes: male mating variant (223); suicidal (1)

Genes whose perturbation gives this phenotype (4):
- cod-10: (allele) WB:WBVar00248896
- pdf-1 (Pigment dispersing factor homolog pdf-1): (allele) WBPaper00048673
- ceh-10 (Homeobox protein ceh-10): (allele) WB:WBVar00249805
- polq-1 (DNA polymerase theta): (allele) WB:WBVar00249805

Further genes annotated to more specific terms (221):
acy-4, adt-1, arl-3, asb-1, asg-2, atp-2, bar-1, bas-1, basl-1, bus-12, bus-17, bus-18, bus-2, bus-4, bus-8B, C09G12.5, C49C3.11, cat-1, cat-2, cat-4, ccpp-1, ceh-20, che-10, che-11, che-12,
che-13, che-14, che-2, che-3, cil-5, cil-7, clc-4, clec-136, clec-137, cod-1, cod-11, cod-12, cod-13, cod-14, cod-15, cod-2, cod-3, cod-4, cod-5, cod-6, cod-7, cog-1, cogc-1, cwp-5, daf-10,
daf-12, daf-19, daf-2, daf-6, dgk-1, die-1, dpy-19, dpy-30, dyf-1, dyf-11, dyf-13, dyf-3, dyf-4, dyf-5, dyf-6, dyf-7, dyf-9, eat-2, eat-4, eff-1, egl-10, egl-14, egl-18, egl-19, egl-2,
egl-27, egl-36, egl-4, egl-43, egl-44, egl-45, egl-46, egl-47, egl-5, egl-50, egl-8, emb-26, F16B3.4, F17E9.3, F20C5.11, F23A7.1, F36H5.17, F55A8.7, F56D2.8, F59G1.10, F59G1.12, F59G1.13, F59G1.4, fasn-1, fbf-1,
fbf-2, fer-6, fip-3, fipr-17, flp-10, flp-12, flp-20, flp-8, frm-8, goa-1, grd-4, hyls-1, inpp-1, inpp-5K, itr-1, kap-1, kel-3, kin-10, kin-3, klp-11, klp-6, let-23, let-60, lev-11, lev-9,
lex-1, lin-1, lin-11, lin-12, lin-13, lin-15, lin-15A, lin-15B, lin-17, lin-25, lin-26, lin-31, lin-32, lin-39, lin-4, lov-1, lov-3, mab-21, mab-3, mab-31, madd-2, mec-1, mec-10, mec-4, mec-8,
mup-2, mup-4, nck-1, ncs-4, nphp-1, nphp-4, nssp-59, nssp-78, nssp-86, ogt-1, osm-1, osm-3, osm-5, osm-6, pdfr-1, pha-1, phm-2, pkd-2, plc-3, R102.1, rax-3, rax-4, rax-5, rax-6, rnt-1,
sax-2, scc-2, ser-1, shl-1, spk-1, sqt-3, srf-10, srf-3, srz-37, stam-1, swm-1, T08G5.19, tax-6, tba-6, tba-9, tbb-4, tnt-2, tnt-3, tnt-4, tps-2, tra-2, unc-103, unc-122, unc-18, unc-20,
unc-27, unc-31, unc-43, unc-45, unc-55, unc-7, unc-79, unc-83, unc-84, unc-93, vab-3, vps-18, xbx-1, Y110A2AL.7, Y41E3.6, Y48A6C.11, Y48A6C.12, Y75B8A.33, ZC247.1, ZC247.2, ZC247.6
